positive regulation of DNA damage response, signal transduction by p53 class mediator resulting in transcription of p21 class mediator (GO:1902164)
Homo sapiens, miEAA, GO Annotations indirect mature

microRNAs (173):
hsa-miR-100-5p hsa-miR-106a-5p hsa-miR-106b-5p hsa-miR-1237-5p hsa-miR-125a-5p hsa-miR-125b-5p hsa-miR-1277-5p hsa-miR-128-3p hsa-miR-1294 hsa-miR-1296-3p hsa-miR-1298-3p hsa-miR-1305 hsa-miR-1307-3p hsa-miR-1343-5p hsa-miR-149-5p hsa-miR-1539 hsa-miR-17-5p hsa-miR-181d-3p hsa-miR-185-5p hsa-miR-186-5p hsa-miR-18a-3p hsa-miR-1908-5p hsa-miR-190a-3p hsa-miR-193b-3p hsa-miR-205-3p
hsa-miR-20a-5p hsa-miR-20b-5p hsa-miR-214-3p hsa-miR-216a-3p hsa-miR-219a-1-3p hsa-miR-2277-3p hsa-miR-23a-5p hsa-miR-23b-5p hsa-miR-25-3p hsa-miR-26b-5p hsa-miR-302a-3p hsa-miR-302b-3p hsa-miR-302c-3p hsa-miR-302d-3p hsa-miR-302e hsa-miR-3065-3p hsa-miR-3126-5p hsa-miR-3150a-3p hsa-miR-3150b-3p hsa-miR-3154 hsa-miR-3175 hsa-miR-3179 hsa-miR-3180 hsa-miR-3180-3p hsa-miR-3193
hsa-miR-3196 hsa-miR-3202 hsa-miR-328-5p hsa-miR-335-5p hsa-miR-342-3p hsa-miR-342-5p hsa-miR-345-3p hsa-miR-3679-3p hsa-miR-3681-3p hsa-miR-372-3p hsa-miR-373-3p hsa-miR-377-5p hsa-miR-383-3p hsa-miR-3937 hsa-miR-3975 hsa-miR-423-3p hsa-miR-4258 hsa-miR-4271 hsa-miR-4285 hsa-miR-4306 hsa-miR-4319 hsa-miR-4324 hsa-miR-4428 hsa-miR-4434 hsa-miR-4447
hsa-miR-4472 hsa-miR-4481 hsa-miR-4485-5p hsa-miR-4488 hsa-miR-4510 hsa-miR-4516 hsa-miR-4533 hsa-miR-4644 hsa-miR-4651 hsa-miR-4661-3p hsa-miR-4664-5p hsa-miR-4667-5p hsa-miR-4697-5p hsa-miR-4700-5p hsa-miR-4725-3p hsa-miR-4732-3p hsa-miR-4745-5p hsa-miR-4747-5p hsa-miR-4784 hsa-miR-491-5p hsa-miR-5011-5p hsa-miR-5187-5p hsa-miR-5196-5p hsa-miR-519d-3p hsa-miR-520a-3p
hsa-miR-520b-3p hsa-miR-520c-3p hsa-miR-520d-3p hsa-miR-520e-3p hsa-miR-520f-3p hsa-miR-520g-3p hsa-miR-520h hsa-miR-526b-3p hsa-miR-542-5p hsa-miR-548aa hsa-miR-548ap-3p hsa-miR-548as-3p hsa-miR-548at-3p hsa-miR-548ay-3p hsa-miR-548t-3p hsa-miR-5694 hsa-miR-5703 hsa-miR-608 hsa-miR-6086 hsa-miR-609 hsa-miR-6127 hsa-miR-6129 hsa-miR-6130 hsa-miR-6133 hsa-miR-637
hsa-miR-642b-5p hsa-miR-650 hsa-miR-6511b-5p hsa-miR-652-3p hsa-miR-655-5p hsa-miR-663a hsa-miR-670-5p hsa-miR-6731-5p hsa-miR-6737-5p hsa-miR-6744-5p hsa-miR-6747-5p hsa-miR-6756-5p hsa-miR-6757-5p hsa-miR-6763-5p hsa-miR-6766-5p hsa-miR-6770-5p hsa-miR-6777-5p hsa-miR-6780b-5p hsa-miR-6783-5p hsa-miR-6787-5p hsa-miR-6795-5p hsa-miR-6803-5p hsa-miR-6805-5p hsa-miR-6811-5p hsa-miR-6812-5p
hsa-miR-6816-5p hsa-miR-6819-5p hsa-miR-6825-5p hsa-miR-6834-5p hsa-miR-6840-3p hsa-miR-6875-5p hsa-miR-6885-5p hsa-miR-6887-5p hsa-miR-6889-5p hsa-miR-7-5p hsa-miR-7106-3p hsa-miR-7106-5p hsa-miR-7108-3p hsa-miR-7109-5p hsa-miR-711 hsa-miR-7155-5p hsa-miR-7515 hsa-miR-765 hsa-miR-8085 hsa-miR-8089 hsa-miR-93-5p hsa-miR-935 hsa-miR-939-5p
